positive regulation of sphingolipid biosynthetic process
Drosophila melanogaster, Gene Ontology annotations

Any process that increases the rate, frequency or extent of sphingolipid biosynthesis. Sphingolipid biosynthesis is the chemical reactions and pathways resulting in the formation of sphingolipids, any of a class of lipids containing the long-chain amine diol sphingosine or a closely related base (a sphingoid).

Identifier: GO:0090154
Parent terms: is a positive regulation of lipid biosynthetic process; is a regulation of sphingolipid biosynthetic process
Regulates: positively regulates sphingolipid biosynthetic process
Child terms with annotated genes: positive regulation of ceramide biosynthetic process (2)
Aspect: biological process
Evidence codes: IMP mutant phenotype

Genes annotated directly (1):
- Spt-I (Serine palmitoyltransferase subunit I): involved in, IMP PMID:26395456

Further genes annotated to more specific terms (2):
iPLA2-VIA, Pex3
